Disease: amyotrophic lateral sclerosis type 6
Species: Xenopus tropicalis
Database: Alliance of Genome Resources disease annotations
Description: An amyotrophic lateral sclerosis that has material basis in mutation in the FUS gene on chromosome 16.
Identifier: DOID:0060198
Synonyms: ALS6; amyotrophic lateral sclerosis 6; amyotrophic lateral sclerosis 6, with or without frontotemporal dementia; autosomal recessive amyotrophic lateral sclerosis 6
Parent terms: is a amyotrophic lateral sclerosis; is a frontotemporal dementia
Evidence codes: IEA electronic annotation

Associated genes (6):
- ewsr1 (EWS RNA binding protein 1): implicated via orthology, IEA based on caz (Dme)
- fus (FUS RNA binding protein): implicated via orthology, IEA based on FUS (Hsa), Fus (Mmu), caz (Dme)
- gsto1 (glutathione S-transferase omega 1): implicated via orthology, IEA based on GstO2 (Dme)
- gsto2 (glutathione S-transferase omega 2): implicated via orthology, IEA based on GstO2 (Dme)
- LOC100498331 (glutathione S-transferase omega-1): implicated via orthology, IEA based on GstO2 (Dme)
- taf15 (TATA-box binding protein associated factor 15): implicated via orthology, IEA based on caz (Dme)
